microRNA set: STK24
Species: Homo sapiens
Database: miEAA, NPInter mature

microRNAs (3):
hsa-miR-186-3p hsa-miR-218-1-3p hsa-miR-877-3p
